IGE LEVELS
Homo sapiens, Enrichr library GWAS Catalog 2025

Set type: genes mapped to variants associated with a trait
Resource: https://www.ebi.ac.uk/gwas

Genes (16):
LPP SUCLG2 ACKR1 HLA-A IL4R HLA-C WWP2 HLA-G NAB2 IL13 ID2 FCER1A STAT6 HLA-DQA2 RAD50 HLA-DQB1
